# SCF complex assembly

Organism: Macaca mulatta
Source: Gene Ontology annotations
Aspect: biological process
Evidence codes: IBA biological aspect of ancestor; IEA electronic annotation

The aggregation, arrangement and bonding together of a set of components to form the SKP1-Cullin/Cdc53-F-box protein ubiquitin ligase (SCF) complex.

Genes annotated directly (2):
- CAND2 (cullin associated and neddylation dissociated 2 (putative)): involved in, IBA; IEA
- CAND1 (cullin associated and neddylation dissociated 1): involved in, IEA; IBA

Identifier: GO:0010265
Parent terms: is a protein-containing complex assembly
